# sperm annulus

Organism: Danio rerio
Source: Gene Ontology annotations
Aspect: cellular component
Evidence codes: IBA biological aspect of ancestor; ISS sequence or structural similarity

The ring-like, filamentous structure located at the distal end of the midpiece of the sperm flagellum; the annulus is thought to form a diffusion barrier between the midpiece and the principal piece and serve as a stabilizing structure for tail rigidity.

Genes annotated directly (2):
- cibar1 (CBY1 interacting BAR domain containing 1): located in, ISS
- adgb (androglobin): is active in, IBA

Identifier: GO:0097227
Parent terms: is a cellular anatomical structure; part of sperm flagellum
